WDR1
Homo sapiens, miEAA, miRTarBase mature

microRNAs (21):
hsa-miR-20b-5p, hsa-miR-93-5p, hsa-miR-92a-3p, hsa-miR-1226-3p, hsa-miR-5680, hsa-miR-20a-5p, hsa-miR-19a-3p, hsa-miR-3178, hsa-miR-19b-3p, hsa-miR-877-3p, hsa-miR-539-5p, hsa-miR-615-3p, hsa-miR-218-5p, hsa-miR-17-5p, hsa-miR-3925-5p, hsa-miR-519d-3p, hsa-miR-3121-3p, hsa-miR-375-3p, hsa-miR-3123, hsa-miR-3976, hsa-miR-106b-5p
